Organism: Mus musculus
Source: miEAA, NPInter precursor

microRNAs (1):
- mmu-mir-1983

microRNA set: Zdbf2
